Organism: Homo sapiens
Source: Enrichr library Rummagene signatures
Set type: gene sets mined from supplementary tables of open-access papers
Resource: https://rummagene.com/

Labelled down (56):
GP1BB, PDGFRA, ANPEP, VLDLR, CD14, ST3GAL2, SLC7A11, NOTCH1, NT5E, GPNMB, TGOLN2, SLC2A14, GLIPR1, SLC4A7, IL1RAP, KIT, SLC43A2, C5AR1, ABCA1, PLAUR, THBD, SLC2A3, SLC5A3, TMEM179B, ATP13A3,
FCGR2A, FCGR3B, CDCP1, LRP1, GPR68, CD59, SLC6A8, PTPRE, APOC3, ITGB1, CRLF2, NRP1, CLEC5A, INSR, CSF1R, MET, IL27RA, IFNAR1, FCGR2C, CD93, FCGR2B, GLG1, ANTXR2, SLC2A1, GPR183,
VCAN, SEMA4C, FCGR3A, PTGFRN, CD300E, SEMA4B

Gene list: PMC7897682-Table 4.xlsx-S4C - CD14 Monoctyes Down-Unnamed 2
Study: PMC7897682
